early endosome membrane
Homo sapiens, Harmonizome dataset GO Cellular Component Annotations 2015

The lipid bilayer surrounding an early endosome. (Gene Ontology, GO_0031901)

Link: http://amigo.geneontology.org/amigo/term/GO:0031901
Set type: cellular component

Genes (91):
WASHC2C, MARCHF1, SNX8, FCGR1BP, SNX6, FCGR1A, FIG4, B2M, OCRL, EHD1, SNX16, VAC14, KIAA0319, WASHC2A, PLEKHF2, EPS15, EEA1, HLA-G, WASHC1, EHD4, CLCN3, PIKFYVE, ZFYVE9, PI4K2A, TMEM165,
SNX27, HPS6, EGFR, CLVS2, NTRK1, DKK1, CLIP3, KIF16B, APPL1, FZD5, TMEM163, HLA-F, MTMR4, KREMEN2, RAB5B, ZFYVE16, CD8B, LDLRAD4, EPHB1, HGS, CFTR, STAM2, LAMP5, APPL2, STX7,
SH3GL1, ZFYVE28, SH3GL3, PML, LRP6, STAM, SNX1, SNX2, MARCHF8, MTMR2, WNT3A, REP15, PMEPA1, CLCN4, SNX5, RBSN, CAV1, RAB14, LLGL1, SNX13, INPP5B, MMGT1, MARCHF3, CLVS1, SNX3,
RAB11FIP5, SNX4, HLA-E, RAB5C, KCNH1, ATP9A, FGD2, SYNDIG1, WLS, DNAJC13, CD207, SLC9A6, EPHA4, EPHA8, HSD17B6, RUFY1
